Organism: Caenorhabditis elegans
Source: WormEnrichr library Coexpression Predicted GO Biological Process 2018
Set type: genes predicted for the term from their co-expression with genes already linked to it

Genes (200):
exc-5, gei-4, unc-112, unc-6, egl-27, unc-70, let-526, cst-1, C17H11.6, cbp-1, atf-2, mec-8, rab-11.1, C14B9.2, vab-1, gck-4, hch-1, madd-2, unc-84, elks-1, lam-1, ten-1, mrck-1, lev-8, tag-196,
syg-1, D1005.2, grdn-1, gid-2, mig-10, syd-2, R09E10.5, efn-2, pkn-1, vav-1, sdpn-1, atgp-1, syd-1, klc-2, toca-1, sax-3, col-76, plx-1, F43B10.1, zag-1, etr-1, col-99, sqt-3, jmjd-3.1, rin-1,
crb-1, smp-1, magi-1, egl-30, epi-1, pha-4, peb-1, ptp-3, gldi-7, tsp-14, deb-1, rgl-1, blmp-1, syg-2, nsy-4, unc-16, snx-27, lam-2, sup-37, jac-1, aat-3, slo-1, unc-40, zfh-2, vps-50,
sec-16A.2, set-16, hst-3.2, tol-1, dpy-17, vab-3, kpc-1, sec-15, sdn-1, ceh-34, ldb-1, myrf-2, dys-1, ver-3, apa-2, hlb-1, ebax-1, unc-34, plx-2, pros-1, unc-5, sup-26, let-711, ark-1, B0198.3,
lin-17, tln-1, sma-1, csk-1, rpm-1, wts-1, dlg-1, pat-4, lrch-1, sdc-3, unc-73, mel-11, zoo-1, nid-1, daf-19, exc-7, cdc-25.2, ceh-6, dpy-27, R03E9.2, snf-1, unc-44, egl-46, ajm-1, sek-1,
unc-83, F14B4.1, mab-20, kal-1, zfp-1, unc-33, ttx-1, lgl-1, clec-78, egl-44, pat-3, lrp-2, spc-1, unc-115, ikb-1, cfi-1, unc-51, ssl-1, gpb-1, nurf-1, sup-12, C24A8.6, daf-3, hmp-1, afd-1,
lat-1, dgn-1, gap-2, apl-1, ceh-20, mig-6, sor-1, phkb-1, git-1, stn-1, unc-53, ftt-2, src-1, sma-9, lrk-1, cnt-2, cls-3, fmi-1, efn-4, chd-3, aqp-2, ced-11, mig-13, rrc-1, ptrn-1,
tub-2, F47G4.4, cam-1, pmk-3, bicd-1, rho-1, shn-1, ddr-1, nab-1, rbc-1, hbl-1, egl-43, lin-59, cdh-3, mig-15, cwn-1, ina-1, cdh-4, alg-1, col-121, dep-1, pry-1, frm-2, nhr-25, coh-1

Gene set: cell projection assembly (GO:0030031)
